Organism: Homo sapiens
Source: Rat Genome Database disease ontology annotations
Evidence codes: IAGP association of genotype and phenotype

Genes annotated directly (1):
- KITLG (KIT ligand): IAGP from ClinVar; IAGP from OMIM; IAGP from ClinVar PMID:16199547; 2 more

Disease: autosomal dominant nonsyndromic deafness 69
An autosomal dominant nonsyndromic deafness that has material basis in mutation in the KITLG gene on chromosome 12q21.
Identifier: DOID:0110590
Synonyms: autosomal dominant deafness 69; AUTOSOMAL DOMINANT NONSYNDROMIC HEARING LOSS 69; DCUA; Deafness, autosomal dominant 69, unilateral or asymmetric; DEAFNESS, CONGENITAL, UNILATERAL OR ASYMMETRIC; DFNA69
Parent terms: is a autosomal dominant nonsyndromic deafness
